Gene list: ANANDAMIDE
Species: Homo sapiens
Database: Harmonizome dataset DGIdb Drug Targets 2026
Description: A fatty amide obtained by the formal condensation of arachidonic acid with ethanolamine. (Chemical Entities of Biological Interest Ontology, CHEBI_2700)
Link: https://dgidb.org/results?searchType=drug&searchTerms=ANANDAMIDE
Set type: drug
Association: protein-drug associations by data aggregation and curation
Measurement: association by data aggregation

Genes (16):
- KCNA2 (potassium voltage-gated channel subfamily A member 2)
- GPR18 (G protein-coupled receptor 18)
- KCNK9 (potassium two pore domain channel subfamily K member 9)
- KCNK3 (potassium two pore domain channel subfamily K member 3)
- FAAH (fatty acid amide hydrolase)
- TRPM8 (transient receptor potential cation channel subfamily M member 8)
- CACNA1I (calcium voltage-gated channel subunit alpha1 I)
- GLRA1 (glycine receptor alpha 1)
- CACNA1G (calcium voltage-gated channel subunit alpha1 G)
- CACNA1H (calcium voltage-gated channel subunit alpha1 H)
- GPR55 (G protein-coupled receptor 55)
- CNR2 (cannabinoid receptor 2)
- CNR1 (cannabinoid receptor 1)
- TRPV1 (transient receptor potential cation channel subfamily V member 1)
- ALDH1A1 (aldehyde dehydrogenase 1 family member A1)
- VDR (vitamin D receptor)
